Gene set: GOBP_CORONARY_VASCULATURE_DEVELOPMENT
Species: Homo sapiens
Database: MSigDB 2026.2.Hs, GO biological process
Description: coronary vasculature development
Exact source: GO:0060976

Members (27):
APELA, APLN, APLNR, BMP4, CFC1, CFC1B, CRIPTO, CRIPTO3, FGF2, GATA6, GPC3, GPER1, HEY2, LRP2, MESP1, MIR1-1, MIR145, MYOCD, NOTCH1, NRP1, PDGFRB, SPRED1, TBX1, TBX5, TGFBR1,
TGFBR3, VEGFA
